GO0010886 positive regulation of cholesterol storage
Mus musculus, miEAA, miRWalk GO mature

microRNAs (4):
mmu-miR-122-5p mmu-miR-124-3p mmu-miR-19b-3p mmu-miR-467b-5p
